Gene list: PMC6861289-41598 2019 53490 MOESM11 ESM.xlsx-Up90 Vs6H SB AND DOWN-90m UP CvSB 410
Species: Homo sapiens
Database: Enrichr library Rummagene signatures
Study: PMC6861289
Set type: gene sets mined from supplementary tables of open-access papers
Resource: https://rummagene.com/

Labelled up (421):
FABP5P3 APBA2 MYPN SPECC1 EPN3 CTTNBP2 SERINC2 PPP1R16B CARHSP1 MAMDC2 ULK2 CDC42EP4 LSS PHLDA1 OAS1 SLC12A2 HSPA12B GAB3 ZNF90 SLC16A9 GIT1 JUND BTG1 ABCA1 PERP
OGFRL1 N4BP3 SLIT2 SAP30L CYYR1 CLEC1A ARHGAP32 HOMER3 AXIN2 MEPCE ITPR3 RETSAT GAB1 ETS2 PHLPP1 CXADR FAT1 KLHDC8B SRGAP1 GLCCI1 CHRNA1 HECTD3 PIK3IP1 CYBA HOXB8
CTSB CPM ZNF205 MICAL1 GPRC5B NFIX SLC46A1 MRAS DELE1 SLC17A5 SYNE3 MAD2L1BP HECA GDF15 VASH1 ELFN1 CPTP NDRG4 CTC1 HDAC5 ARL4C GREB1L HLX MARVELD1 TRIM2
CIC RAG1 WARS1 ULK1 SERPINE2 RAI2 PLIN2 LTBP4 COL12A1 RAB11FIP1 ETHE1 KLF6 ACE SFRP1 PRAG1 MORN4 LURAP1L TOB1 ZNF726 BTG2 NEDD4L STMN3 FLYWCH1 TXNIP ARHGAP1
SLC37A1 THBD ING1 ATP7B ADAMTS1 PALD1 ABTB2 PRKAB1 HID1 TGFBR3 DTNA DOCK11 IFIT2 CCDC69 KCNMA1 ST3GAL5 FBXL16 CD34 RNF169 TMCC3 CXCR4 SH3BP5 VAT1 CD109 DOCK6
TMEM200C PLA2G15 LGALS9C PEX16 TNFRSF10D DOP1B MEGF9 PLD2 ABCG1 PCBP4 SKIDA1 HMOX1 NOSIP PLEKHF1 RESF1 TAP1 RAB36 RELB NATD1 EHMT2 ITGA4 NSMF ZFP30 USP31 SNX30
PIP4P1 NDRG1 PSPH PI16 TGFBI PLEKHG1 PGF RARG TACC1 LGALS9B TFPI2 APOL2 SMAD1 ROBO4 BCL2L11 PREX1 FARS2 ORAI3 RP1L1 FANCE E2F7 BLOC1S3 EPHA4 EBF1 AMACR
CYP26B1 DEPP1 RHBDF2 SCUBE1 DUSP3 LRRC3 PLAU MADD PIAS4 DSEL TPGS1 STC1 PEPD PRDM1 CCND2 ZNF718 ESPN EXTL3 ZNF716 IGFBP5 HDAC9 NDST1 PDLIM1 PLBD2 RHOBTB3
SPTA1 TNFRSF10C FAM89A CITED2 NLGN4X KITLG PDE2A UAP1L1 DBNDD2 FAXDC2 CMBL ABLIM1 CDKN1C ARHGAP12 TNFRSF10B EPOR ZFHX4 DTX4 ESX1 MIEF2 YPEL3 WDR81 BCAS3 FDXR NHSL3
SLC38A1 LYPD6 SERTAD2 GNAI1 PLEKHM1 TNFRSF10A PDK4 CASK ANTXR1 IFIT3 ITGB4 TRIM16L WNK4 TNFAIP2 APOL4 MYOZ2 MLF1 COL4A6 SLC6A15 VAT1L PMAIP1 GADD45A LMBR1L TRIM16 FHL1
GRINA CHST2 TFEB TMEM140 ACTA2 GAB2 ADAM19 TIGD2 PARD6A SQSTM1 FOXO3 ABCA6 TCP11L2 SP4 IRS2 WDR24 SLFN5 ARHGEF3 BTBD3 KDR ABCA7 TIE1 ZBTB22 LYN WNT9A
GAB4 RPUSD4 NLRC5 SYT9 FLT4 TMCC2 LGALS9 ENTREP1 CLCN7 COLEC12 NLGN4Y DACH1 PKDCC MYO1D SPATA20 CTNNBIP1 MDK NAV2 FZD5 TGFA APOL1 ZNF732 TRIM7 RNF19A RFK
CA5B SLC2A6 TTC9 CELSR1 ITPKB IQCK DIPK2B SULF2 STK32B ASXL3 TSHZ1 INS ZKSCAN3 ALDH1A3 GLMP TEP1 AFAP1L1 SC5D SSH2 DUSP5 DST LONRF3 EFNB1 GRN TNFSF10
ZNF524 PPP1R15A JCAD VPS18 FADS2 JMY AGFG2 BEND3 SAMHD1 MEIS2 TMEM63B SLC25A30 ZNF490 BMP2 ISG20 PLA2G4C APOL3 GAS2L3 CRACD RAB3IL1 IFI27L2 BORCS6 NPC1 HELZ2 NID2
MTSS2 FAM53B ZKSCAN4 ORAI1 CLMP LRRC20 MPP7 ADGRA2 CACNG6 CDH6 CDH13 UACA PCDH9 ITGB8 USP11 MMP15 ARID3A VCAN BCHE JUP DCHS1 ADCY9 CAVIN4 PITPNM1 FAM171A2
ZNF117 PLCD3 ZNF768 ZNF708 IFI27 BCORL1 RAB3B CSF1 KHDRBS3 DMTN SLC12A7 FABP5 IFI27L1 CCNA1 NFKB2 CLN3 FOXA1 ANKRD13B SERINC5 PLK2 KLF2 ABCA9 CORO1B AMIGO1 ZNF728
EDIL3 CACNB3 ZNF595 CYTH3 AVPI1 SHROOM1 FARP1 SYNE1 PCDH12 NAGS UTRN ZNF764 GGH CERKL PLEKHH3 SIM2 PLCB1 SULF1 GCNT1 SLC4A11 MTHFR
